# GOBP_OSTEOCLAST_DIFFERENTIATION

Organism: Homo sapiens
Source: MSigDB 2026.2.Hs, GO biological process

osteoclast differentiation

Members (94):
- TNFAIP6 (TNF alpha induced protein 6)
- LILRB3 (leukocyte immunoglobulin like receptor B3)
- CSF1R (colony stimulating factor 1 receptor)
- EEIG1 (estrogen-induced osteoclastogenesis regulator 1)
- CAMK4 (calcium/calmodulin dependent protein kinase IV)
- BMP2 (bone morphogenetic protein 2)
- TM4SF19 (transmembrane 4 L six family member 19)
- TNF (tumor necrosis factor)
- ANXA2 (annexin A2)
- IREB2 (iron responsive element binding protein 2)
- MAPK14 (mitogen-activated protein kinase 14)
- TRAF6 (TNF receptor associated factor 6)
- CCN4 (cellular communication network factor 4)
- TCTA (T cell leukemia translocation altered)
- TMEM178A (transmembrane protein 178A)
- KISS1R (KISS1 receptor)
- IL20RB (interleukin 20 receptor subunit beta)
- TFRC (transferrin receptor)
- CD81 (CD81 molecule)
- POU4F2 (POU class 4 homeobox 2)
- BGLAP (bone gamma-carboxyglutamate protein)
- KISS1 (KiSS-1 metastasis suppressor)
- MAFB (MAF bZIP transcription factor B)
- NEDD9 (neural precursor cell expressed, developmentally down-regulated 9)
- SH3PXD2A (SH3 and PX domains 2A)
- OSCAR (osteoclast associated Ig-like receptor)
- TMEM64 (transmembrane protein 64)
- TF (transferrin)
- IL4 (interleukin 4)
- LILRB1 (leukocyte immunoglobulin like receptor B1)
- IFNG (interferon gamma)
- TLR4 (toll like receptor 4)
- GPR137B (G protein-coupled receptor 137B)
- RPTOR (regulatory associated protein of MTOR complex 1)
- PPARGC1B (PPARG coactivator 1 beta)
- SPI1 (Spi-1 proto-oncogene)
- CCL3 (C-C motif chemokine ligand 3)
- IL23A (interleukin 23 subunit alpha)
- DUSP18 (dual specificity phosphatase 18)
- OCSTAMP (osteoclast stimulatory transmembrane protein)
- SRC (SRC proto-oncogene, non-receptor tyrosine kinase)
- GLO1 (glyoxalase I)
- IGSF23 (immunoglobulin superfamily member 23)
- ITGB1 (integrin subunit beta 1)
- EPHA2 (EPH receptor A2)
- CSF1 (colony stimulating factor 1)
- TYROBP (transmembrane immune signaling adaptor TYROBP)
- FSTL3 (follistatin like 3)
- ATP6AP1 (ATPase H+ transporting accessory protein 1)
- TREM2 (triggering receptor expressed on myeloid cells 2)
- TNFSF11 (TNF superfamily member 11)
- SNX10 (sorting nexin 10)
- TNFRSF11A (TNF receptor superfamily member 11a)
- ITGA9 (integrin subunit alpha 9)
- LTF (lactotransferrin)
- SLC4A2 (solute carrier family 4 member 2)
- GAB2 (GRB2 associated binding protein 2)
- SIGLEC15 (sialic acid binding Ig like lectin 15)
- ERFE (erythroferrone)
- IL17A (interleukin 17A)
- FBXW7 (F-box and WD repeat domain containing 7)
- CARTPT (CART prepropeptide)
- MTOR (mechanistic target of rapamycin kinase)
- P2RX5 (purinergic receptor P2X 5)
- TFE3 (transcription factor binding to IGHM enhancer 3)
- SBNO2 (strawberry notch homolog 2)
- GPR55 (G protein-coupled receptor 55)
- LRRC17 (leucine rich repeat containing 17)
- FBN1 (fibrillin 1)
- GPR183 (G protein-coupled receptor 183)
- CCR1 (C-C motif chemokine receptor 1)
- IL20 (interleukin 20)
- NOTCH2 (notch receptor 2)
- TLR3 (toll like receptor 3)
- CALCA (calcitonin related polypeptide alpha)
- IL20RA (interleukin 20 receptor subunit alpha)
- CORO1C (coronin 1C)
- LILRB4 (leukocyte immunoglobulin like receptor B4)
- DLK1 (delta like non-canonical Notch ligand 1)
- IL12B (interleukin 12B)
- GPR137 (G protein-coupled receptor 137)
- OSTM1 (osteoclastogenesis associated transmembrane protein 1)
- FOXP1 (forkhead box P1)
- STAC2 (SH3 and cysteine rich domain 2)
- UBASH3B (ubiquitin associated and SH3 domain containing B)
- DCSTAMP (dendrocyte expressed seven transmembrane protein)
- EFNA2 (ephrin A2)
- FARP2 (FERM, ARH/RhoGEF and pleckstrin domain protein 2)
- IL23R (interleukin 23 receptor)
- PRXL2A (peroxiredoxin like 2A)
- PPP3CA (protein phosphatase 3 catalytic subunit alpha)
- CEBPB (CCAAT enhancer binding protein beta)
- ZNF675 (zinc finger protein 675)
- POU4F1 (POU class 4 homeobox 1)

Exact source: GO:0030316
